# LIMK1 inhibitor BMS 4

Organism: Homo sapiens
Source: Probes & Drugs

Targets (4):
- LIMK2 (LIM domain kinase 2): inhibitor; biochemical pActivity 7.42; cellular pActivity 6.88
- TESK1 (testis associated actin remodelling kinase 1): inhibitor; biochemical pActivity 6.34
- LIMK1 (LIM domain kinase 1): inhibitor; biochemical pActivity 7.24; cellular pActivity 7.24
- TESK2 (testis associated actin remodelling kinase 2): inhibitor; biochemical pActivity 6.6
